# ZNF582 (zinc finger protein 582)

Organism: Homo sapiens
Source: ChEA3 tissue library, heart
Content: genes co-expressed with the factor in samples of this tissue

Co-expressed genes (300):
BTC, RP11-57K17.1, RP11-603J24.7, OR2J2, CYP2F1, CTD-2290P7.1, GPR26, ZNF30, HAVCR1, PUS7, CLEC7A, ZNF528, ORC6, INTS4, CH17-64J14.4, ZNF646, RAD51D, RHOT1, EIF2AK4, ASB6, ARNT2, SLC15A2, AP5S1, PGBD4, LCP1,
CELP, ATP9B, GABRB3, DNAH2, CLDN4, RPS6KB1, AACS, CEP68, MPST, KLHL42, SRRT, FADS3, CARM1, PSMA2, SEL1L, LETM1, AC024560.3, ZNF766, TRMT44, FYCO1, SPTB, LRRK1, COL12A1, FCGR2A, BICC1,
AC007115.3, AC062016.1, ATP6V0E1P4, CTD-2014N11.3, CTD-2206N4.1, DEFB107A, IGLJ7, OR2AS1P, OR51F5P, OR52E1, RAB28P4, RP11-200A13.3, RP11-309H21.4, RP11-341A22.1, RP11-463M14.1, RP11-554L12.3, RP11-654F3.1, TRAV7, WARS2P1, CTD-2210A23.1, RP11-440L16.1, AC106901.1, RP11-810F22.1, USP17L10, RPL29P29,
IGLVIV-65, MTCO2P4, RP1-197O17.3, RP11-382F24.1, RP11-1072N2.4, OR51A2, OR51F4P, MTCO3P10, RP11-962G15.2, RP11-292K15.1, AB019438.66, ABC12-47043100G14.2, ABC8-43014700C16.1, ABC9-43961700F1.1, ABHD17AP7, AC004386.3, AC005040.3, AC005042.1, AC005176.3, AC005626.3, AC005794.1, AC006070.12, AC006133.3, AC006335.10, AC006445.1,
AC006499.9, AC007064.29, AC007136.1, AC007322.3, AC007322.5, AC007967.2, AC008622.1, AC008641.1, AC008746.10, AC008984.5, AC008984.6, AC009121.1, AC009237.13, LINC03052, AC009237.6, AC009480.4, AC009491.1, AC009518.3, AC009892.2, AC009969.1, AC010086.5, AC010141.1, AC010141.6, AC010141.8, AC010154.2,
AC010518.2, AC010518.3, AC011380.1, AC012363.1, AC015818.6, AC016734.1, AC018902.1, AC019185.3, AC022210.1, AC023274.4, AC026449.1, AC037482.2, AC055866.1, AC063956.1, AC063956.2, AC069499.1, AC073130.2, AC078974.2, AC079150.2, AC083939.1, AC087651.1, AC090955.5, AC091304.1, AC092580.2, AC092628.3,
AC096649.1, AC097463.1, AC097463.2, AC098784.1, AC103563.5, AC104581.1, AC105009.1, AC106883.1, AC107399.1, AC113618.2, AC114755.2, AC114973.1, AC133104.2, AC134915.1, AC135999.2, AC136352.1, AC136616.3, AC137675.1, AC151960.1, ADAM20P2, ADAM20P3, AE000660.21, AF196972.10, AF213884.1, AGPAT5P1,
AL031601.4, AL049872.1, AL135842.1, AL138751.1, AL158839.1, AL162426.1, AL356135.1, AP000350.7, AP000350.8, AP000362.1, AP000457.2, AP000648.3, AP000705.6, AP000859.4, AP000860.2, AP000949.1, AP001506.1, AP001888.1, AP006288.1, ARAFP2, ARL2BPP10, ATP5F1EP1, AZU1P1, B4GALNT2P1, BECN1P2,
BMP6P1, BPY2, BPY2B, BPY2C, BRK1P2, BTBD7P2, BTG4P1, C2orf69P3, C2orf69P4, CCND3P2, CDY11P, CDY12P, CDY13P, CDY15P, CDY17P, CDY1B, CDY20P, CDY2B, CDY8P, CEND1P1, CFTRP2, CH17-184J24.2, CH17-184J24.3, CH17-184J24.4, CH17-184J24.5,
CH17-220P3.1, CH17-220P3.2, CH17-220P3.3, CH17-223I5.10, CH17-223I5.7, CH17-60O17.4, CH17-60O17.6, CH507-42P11.1, CHEK2P3, CHEK2P5, CIR1P3, CLUHP1, CLUHP11, COL11A2P1, COTL1P2, COX6B1P7, CR759815.1, CR847794.1, CRIP1P1, CRYGGP, CST12P, CT45A8, CT45A9, CT476828.1, CT476828.10,
CT476828.11, CT476828.12, CT476828.13, CT476828.14, CT476828.15, CT476828.16, CT476828.17, CT476828.18, CT476828.19, CT476828.2, CT476828.22, CT476828.23, CT476828.24, CT476828.25, CT476828.3, CT476828.4, CT476828.6, CT476828.7, CT476828.8, CT476828.9, CT47A1, CTB-147N14.7, CTB-23I7.2, CTB-60E11.12, CTB-83J4.3,
CTC-258N23.3, CTC-281M20.3, CTC-360J11.6, CTC-360J11.7, CTD-2020P22.1, CTD-2031P19.4, CTD-2054H24.1, CTD-2057J6.1, CTD-2132H18.5, CTD-2194M22.1, CTD-2230M5.1, CTD-2267G17.2, CTD-2272G21.3, CTD-2345H1.1, CTD-2356P16.6, CTD-2526A2.6, CTD-2526L21.2, CTD-2564P9.3, CTD-2579N5.4, CTD-3051L14.14, CTD-3073N11.7, CTD-3216D2.4, CU104787.1, CXorf51B, CYCSP30
